# PHAL(WBbt:0004366)

Organism: Caenorhabditis elegans
Source: WormEnrichr library Anatomic Associations WormBase 2018
Set type: genes associated with an anatomical structure

Genes (92):
osm-9, gpa-2, ncs-1, tbb-4, ida-1, tub-1, Y55D5A.1, coq-8, gpa-13, C33A12.4, gcy-12, mapk-15, jbts-14, gpa-15, acc-2, odr-4, nlp-14, srh-74, srh-18, lin-11, ncr-1, gpa-1, npr-5, sra-39, arl-13,
pnc-1, pdf-2, nphp-1, nekl-1, osm-3, ser-3, myrf-1, egl-43, che-2, dmsr-1, pkc-1, srb-6, amx-1, lite-1, sid-3, dop-6, goa-1, clhm-1, arl-6, peli-1, eat-4, che-7, ift-81, trpa-1, rgs-3,
ceh-19, tax-6, nlp-7, fut-1, gpa-14, flp-4, tmc-1, inx-19, djr-1.2, ocr-2, unc-103, sgk-1, dkf-1, dyf-11, gpa-6, kqt-3, K07C11.10, osm-10, nphp-4, srab-20, gcy-17, mks-5, snai-1, unc-9, flp-15,
ceh-14, pdfr-1, dyf-3, dop-5, pdf-1, mir-124, hlh-29, srp-2, inx-13, R102.2, maph-9, gpa-3, srd-16, cnx-1, npr-1, bra-1, odr-8
